Organism: Homo sapiens
Source: Probes & Drugs

Targets (8):
- FBXO3 (F-box protein 3): biochemical pActivity 4.7
- HTT (huntingtin): biochemical pActivity 4.95
- KDM4E (lysine demethylase 4E): biochemical pActivity 4.4
- KMT2A (lysine methyltransferase 2A): biochemical pActivity 4.7
- LMNA (lamin A/C): biochemical pActivity 5.8
- MEN1 (menin 1): biochemical pActivity 4.7
- RORC (RAR related orphan receptor C): biochemical pActivity 6.22
- TP53 (tumor protein p53): biochemical pActivity 6.1

Compound: WAY-278043
